GO term: interleukin-17-mediated signaling pathway
Species: Caenorhabditis elegans
Database: Gene Ontology annotations
Description: The series of molecular signals initiated by interleukin-17 binding to its receptor on the surface of a target cell, and ending with the regulation of a downstream cellular process, e.g. transcription.
Identifier: GO:0097400
Synonyms: IL-17-mediated signaling pathway; IL-17-mediated signalling pathway; interleukin-17-mediated signalling pathway
Parent terms: is a cytokine-mediated signaling pathway; part of cellular response to interleukin-17
Aspect: biological process
Evidence codes: IBA biological aspect of ancestor; NAS non-traceable author statement

Genes annotated directly (2):
- ilcr-1 (Interleukin cytokine receptor-related protein 1): involved in, NAS PMID:28099418; IBA
- ilcr-2 (Interleukin cytokine receptor-related protein 2): involved in, NAS PMID:28099418; IBA

Complexes and other annotated entities (1):
- Interleukin-17-like receptor complex: involved in, NAS PMID:28099418
